Organism: Mus musculus
Source: Alliance of Genome Resources disease annotations
Evidence codes: IEA electronic annotation; TAS traceable author statement

Associated genes (6):
- Clpx (caseinolytic mitochondrial matrix peptidase chaperone subunit): implicated via orthology, IEA based on CLPX (Hsa)
- Alas1 (aminolevulinic acid synthase 1): implicated via orthology, IEA based on HEM1 (Sce)
- Fech (ferrochelatase): implicated, TAS (Fech<tm1Dab>) PMID:12149233; TAS (Fech<m1Pas>) PMID:1939658 | implicated via orthology, IEA based on FECH (Hsa)
- Abcg2 (ATP binding cassette subfamily G member 2 (Junior blood group)): implicated, TAS (Abcg2<tm1Ahs>) PMID:12429862
- Alas2 (aminolevulinic acid synthase 2, erythroid): implicated via orthology, IEA based on ALAS2 (Hsa), HEM1 (Sce); IEA based on ALAS2 (Hsa)
- Uros (uroporphyrinogen III synthase): implicated via orthology, IEA based on HEM4 (Sce)

Disease: erythropoietic protoporphyria
An acute porphyria characterized by a deficiency in the enzyme ferrochelatase, leading to abnormally high levels of protoporphyrin in the tissue.
Identifier: DOID:13270
Synonyms: EPP; erythrohepatic protoporphyria; erythropoietic protoporphyrias; Ferrochelatase Deficiencies; Ferrochelatase Deficiency; Heme Synthetase Deficiencies
Parent terms: is a acute porphyria; is a Hepatic Porphyrias
